microRNA set: Cardiomegaly
Species: Mus musculus
Database: miEAA, MNDR precursor

microRNAs (1):
mmu-mir-92a-2
